Organism: Homo sapiens
Source: Harmonizome dataset Pathway Commons Protein-Protein Interactions
Set type: interacting protein
Association: protein-protein associations from low-throughput or high-throughput protein-protein interaction data
Measurement: association by data aggregation

Genes (3):
- ZNRF3 (zinc and ring finger 3)
- RNF43 (ring finger protein 43)
- LNX1 (ligand of numb-protein X 1)

Gene set: LGR6
leucine-rich repeat containing G protein-coupled receptor 6. This gene encodes a member of the leucine-rich repeat-containing subgroup of the G protein-coupled 7-transmembrane protein superfamily. The encoded protein is a glycoprotein hormone receptor with a large N-terminal extracellular domain that contains leucine-rich repeats important for the formation of a horseshoe-shaped interaction motif for ligand binding. Alternative splicing of this gene results in multiple transcript variants. [provided by RefSeq, Jul 2008] (NCBI Entrez Gene Database, 59352)
Link: http://www.ncbi.nlm.nih.gov/gene/59352
